LCK (LCK proto-oncogene, Src family tyrosine kinase)
Homo sapiens, KEA3, BioGRID 2021 library

Content: binding partners from BioGRID

Interacting proteins (194):
HSP90AB1, SH2B3, H2BC18, H2BC13, STAT3, WASL, CIMIP2B, IL2RB, LZTS2, YES1, ADAM10, ASB9, FCGR3A, CD2, TCP1, BMX, SKAP1, PTPN6, CRYBB1, PTPN22, TRPV4, SYK, CCT5, H2BC14, UBAP2,
RPL22L1, CCT3, SOCS2, LAT, RBM3, SQSTM1, CAMK2G, CCT2, PTS, RP9, SLC25A18, HSP90AA1, HSPA1A, MASP2, MAP2K7, CHMP4B, PTPRCAP, GAB1, HSPA9, SMAD3, ZAP70, HSPB1, E2F7, MS4A1, NOLC1,
H2BC9, AJUBA, NOS2, UQCRQ, RBMX, IARS1, ADAM15, EEF1B2, LTB4R, PTPRC, NR3C1, SIT1, PRKCQ, C1QTNF2, TRIM35, ERBB4, MAP3K8, CDKAL1, TMPO, ARHGAP17, H2BC5, SH3KBP1, PIK3R1, DOK2, HSPA8,
RARS1, FYN, PAG1, SMAD2, CSK, HSPA5, AXL, IKBKG, SAFB, EGFR, CTNND1, CD5, BCAR1, THY1, CBLB, MAPK12, SLC25A22, HAVCR2, CDCP1, SOCS1, PLEKHA4, CD44, CDC45, HSPD1, UHRF2,
SMURF1, NF1, STK38, ATP5F1A, LCK, RHOH, NOTCH1, TUBB, CD48, SLC25A6, CCT8, PIK3C2B, GATA3, PTK2, IFNL1, SOCS3, ERBB3, KIF14, SKAP2, MAPT, DNAJA1, CD38, HEXIM1, PECAM1, PIK3CA,
CTLA4, PTPRH, RORB, WAS, H2BC15, CTDSP1, TRAT1, PTPRF, RASA1, CCT6A, UNC119, EEF1G, YWHAQ, MET, CD55, IL21R, PI4KA, PAK2, DLG1, TUBB4B, VARS1, ITGB7, BAG6, CSNK2B, OBSL1,
YWHAZ, ERBB2, CD4, HSPA6, EIF4A1, RIN3, FAS, FASLG, KIT, CBL, BAG2, BRCA1, AR, MAPK1, SOS1, CDC37, MAT2A, UBC, CISH, RBMXL1, PTK2B, NFKBID, RAN, DSP, EPHB4,
CCT7, CD3E, G3BP1, CDK1, FAM174A, CCT4, RAF1, KHDRBS1, IL6R, CD247, EEF2, PXN, UBE3A, XRCC5, AMHR2, HSP90AB3P, PTK6, NEDD9, LARP7
